Organism: Homo sapiens
Source: Enrichr library lncHUB lncRNA Co-Expression
Set type: genes whose expression correlates most with the named gene across public RNA-seq samples
Resource: https://amp.pharm.mssm.edu/lnchub/

Genes (100):
- ARHGAP33 (Rho GTPase activating protein 33)
- ARMCX4 (armadillo repeat containing X-linked 4)
- ATAT1 (alpha tubulin acetyltransferase 1)
- CLCN6 (Cl-/H+ antiporter 6)
- FAM193A (family with sequence similarity 193 member A)
- GATAD2B (GATA zinc finger domain containing 2B)
- GPR173 (G protein-coupled receptor 173)
- HMBOX1 (homeobox containing 1)
- ICA1L (islet cell autoantigen 1 like)
- LRRC37B (leucine rich repeat containing 37B)
- NBPF12 (NBPF member 12)
- NBPF19 (NBPF member 19)
- NUDT3 (nudix hydrolase 3)
- NUTM2A (NUT family member 2A)
- NUTM2B (NUT family member 2B)
- NUTM2D (NUT family member 2D)
- OR1E2 (olfactory receptor family 1 subfamily E member 2)
- OR2AE1 (olfactory receptor family 2 subfamily AE member 1)
- PRR3 (proline rich 3)
- SLITRK5 (SLIT and NTRK like family member 5)
- SPATA31G1 (SPATA31 subfamily G member 1)
- SYNGAP1 (synaptic Ras GTPase activating protein 1)
- TAS2R3 (taste 2 receptor member 3)
- TNRC6C (trinucleotide repeat containing adaptor 6C)
- USP17L10 (ubiquitin specific peptidase 17 like family member 10)
- USP17L11 (ubiquitin specific peptidase 17 like family member 11)
- USP17L12 (ubiquitin specific peptidase 17 like family member 12)
- USP17L13 (ubiquitin specific peptidase 17 like family member 13)
- USP17L15 (ubiquitin specific peptidase 17 like family member 15)
- USP17L17 (ubiquitin specific peptidase 17 like family member 17)
- USP17L18 (ubiquitin specific peptidase 17 like family member 18)
- USP17L19 (ubiquitin specific peptidase 17 like family member 19)
- USP17L20 (ubiquitin specific peptidase 17 like family member 20)
- USP17L21 (ubiquitin specific peptidase 17 like family member 21)
- USP17L22 (ubiquitin specific peptidase 17 like family member 22)
- USP17L24 (ubiquitin specific peptidase 17 like family member 24)
- USP17L25 (ubiquitin specific peptidase 17 like family member 25)
- USP17L27 (ubiquitin specific peptidase 17 like family member 27)
- USP17L28 (ubiquitin specific peptidase 17 like family member 28)
- USP17L29 (ubiquitin specific peptidase 17 like family member 29)
- USP17L30 (ubiquitin specific peptidase 17 like family member 30)
- USP49 (ubiquitin specific peptidase 49)
- VN1R1 (vomeronasal 1 receptor 1)
- ZFP28 (ZFP28 zinc finger protein)
- ZFP30 (ZFP30 zinc finger protein)
- ZFP82 (ZFP82 zinc finger protein)
- ZIK1 (zinc finger protein interacting with K protein 1)
- ZKSCAN7 (zinc finger with KRAB and SCAN domains 7)
- ZKSCAN8 (zinc finger with KRAB and SCAN domains 8)
- ZNF154 (zinc finger protein 154)
- ZNF177 (zinc finger protein 177)
- ZNF221 (zinc finger protein 221)
- ZNF229 (zinc finger protein 229)
- ZNF233 (zinc finger protein 233)
- ZNF235 (zinc finger protein 235)
- ZNF285 (zinc finger protein 285)
- ZNF345 (zinc finger protein 345)
- ZNF382 (zinc finger protein 382)
- ZNF404 (zinc finger protein 404)
- ZNF418 (zinc finger protein 418)
- ZNF419 (zinc finger protein 419)
- ZNF454 (zinc finger protein 454)
- ZNF461 (zinc finger protein 461)
- ZNF470 (zinc finger protein 470)
- ZNF471 (zinc finger protein 471)
- ZNF493 (zinc finger protein 493)
- ZNF501 (zinc finger protein 501)
- ZNF510 (zinc finger protein 510)
- ZNF519 (zinc finger protein 519)
- ZNF527 (zinc finger protein 527)
- ZNF529 (zinc finger protein 529)
- ZNF546 (zinc finger protein 546)
- ZNF549 (zinc finger protein 549)
- ZNF559 (zinc finger protein 559)
- ZNF559-ZNF177 (ZNF559-ZNF177 readthrough)
- ZNF566 (zinc finger protein 566)
- ZNF568 (zinc finger protein 568)
- ZNF569 (zinc finger protein 569)
- ZNF570 (zinc finger protein 570)
- ZNF571 (zinc finger protein 571)
- ZNF573 (zinc finger protein 573)
- ZNF585A (zinc finger protein 585A)
- ZNF585B (zinc finger protein 585B)
- ZNF594 (zinc finger protein 594)
- ZNF607 (zinc finger protein 607)
- ZNF610 (zinc finger protein 610)
- ZNF660 (zinc finger protein 660)
- ZNF667 (zinc finger protein 667)
- ZNF671 (zinc finger protein 671)
- ZNF677 (zinc finger protein 677)
- ZNF708 (zinc finger protein 708)
- ZNF773 (zinc finger protein 773)
- ZNF780B (zinc finger protein 780B)
- ZNF781 (zinc finger protein 781 (pseudogene))
- ZNF793 (zinc finger protein 793)
- ZNF829 (zinc finger protein 829)
- ZNF84 (zinc finger protein 84)
- ZNF875 (zinc finger protein 875)
- ZSCAN26 (zinc finger and SCAN domain containing 26)
- ZSCAN30 (zinc finger and SCAN domain containing 30)

Set: ZNF571-AS1
